Organism: Mus musculus
Source: miEAA, NPInter mature

microRNAs (7):
- mmu-miR-149-5p
- mmu-miR-342-3p
- mmu-miR-377-3p
- mmu-miR-421-3p
- mmu-miR-540-3p
- mmu-miR-546
- mmu-miR-873a-5p

microRNA set: Slc6a8
